Organism: Macaca mulatta
Source: Gene Ontology annotations
Aspect: biological process
Evidence codes: IBA biological aspect of ancestor; IEA electronic annotation

Genes annotated directly (3):
- ANXA11 (annexin A11): involved in, IBA; IEA
- MYH9 (myosin heavy chain 9): involved in, IEA
- SPAST (spastin): involved in, IEA

Further genes annotated to more specific terms (45):
- CHMP7 (charged multivesicular body protein 7)
- ARF1 (ADP ribosylation factor 1)
- MITD1 (microtubule interacting and trafficking domain containing 1)
- CHMP2A (charged multivesicular body protein 2A)
- LUZP1 (leucine zipper protein 1)
- KLHDC8B (kelch domain containing 8B)
- CHMP1B (charged multivesicular body protein 1B)
- PLK1 (polo like kinase 1)
- IQGAP2 (IQ motif containing GTPase activating protein 2)
- SNX18 (sorting nexin 18)
- IQGAP1 (IQ motif containing GTPase activating protein 1)
- SNX33 (sorting nexin 33)
- CHMP6 (charged multivesicular body protein 6)
- IQGAP3 (IQ motif containing GTPase activating protein 3)
- AURKB (aurora kinase B)
- IST1 (IST1 factor associated with ESCRT-III)
- ZFYVE19 (zinc finger FYVE-type containing 19)
- SPIRE2 (spire type actin nucleation factor 2)
- RACGAP1 (Rac GTPase activating protein 1)
- CHMP3 (charged multivesicular body protein 3)
- A0A1D5QK65
- TM9SF1 (transmembrane 9 superfamily member 1)
- CHMP5 (charged multivesicular body protein 5)
- SPART (spartin)
- CHMP4A (charged multivesicular body protein 4A)
- VPS4B (vacuolar protein sorting 4 homolog B)
- ALKBH4 (alkB homolog 4, lysine demethylase)
- PDCD6IP (programmed cell death 6 interacting protein)
- CHMP4C (charged multivesicular body protein 4C)
- CHMP2B (charged multivesicular body protein 2B)
- SPIRE1 (spire type actin nucleation factor 1)
- MTMR3 (myotubularin related protein 3)
- CEP55 (centrosomal protein 55)
- VPS4A (vacuolar protein sorting 4 homolog A)
- CNTROB (centrobin, centriole duplication and spindle assembly protein)
- SNX9 (sorting nexin 9)
- SNTB2 (syntrophin beta 2)
- PLEC (plectin)
- RTKN (rhotekin)
- A0A5F8A6J7
- KIF20A (kinesin family member 20A)
- RHOA (ras homolog family member A)
- MTMR4 (myotubularin related protein 4)
- ANLN (anillin, actin binding protein)
- CHMP4B (charged multivesicular body protein 4B)

GO term: cytokinetic process
A cellular process that is involved in cytokinesis (the division of the cytoplasm of a cell and its separation into two daughter cells).
Identifier: GO:0032506
Parent terms: is a cell cycle process; part of cytokinesis
Child terms with annotated genes: assembly of actomyosin apparatus involved in cytokinesis (7); cleavage furrow formation (8); cleavage furrow ingression (2); contractile ring contraction (1); mitotic cytokinetic process (33)
